Relations of Homo sapiens DEFA1 in curated interaction databases, through Pathway Commons

DEFA1 interacts with ABHD17B (IntAct/BioGRID) [PMID 28514442, 33961781]; ACE2 (BioGRID) [PMID 35792074]; ADAM17 (BioGRID) [PMID 33961781]; ARSB (IntAct/BioGRID) [PMID 28514442, 33961781]; ARSK (IntAct/BioGRID) [PMID 28514442]; BCHE (IntAct/BioGRID) [PMID 28514442, 33961781]; BMP1 (IntAct/BioGRID) [PMID 28514442, 33961781]; BTRC (BioGRID) [PMID 36199071]; C1QB (HPRD) [PMID 9444979]; CACHD1 (BioGRID) [PMID 33961781]; CACNA2D1 (IntAct/BioGRID) [PMID 28514442, 33961781]; CACNA2D2 (IntAct/BioGRID) [PMID 28514442, 33961781]; CCR1 (BioGRID) [PMID 33961781]; CEMIP2 (IntAct/BioGRID) [PMID 28514442, 33961781]; CHRNA5 (IntAct/BioGRID) [PMID 28514442, 33961781]; CHST10 (BioGRID) [PMID 33961781]; CILP2 (IntAct/BioGRID) [PMID 28514442, 33961781]; CNPY3 (IntAct/BioGRID) [PMID 28514442, 33961781]; CNTNAP3 (IntAct/BioGRID) [PMID 28514442, 33961781]; COCH (IntAct/BioGRID) [PMID 28514442, 33961781]; COL14A1 (IntAct/BioGRID) [PMID 28514442, 33961781]; COL18A1 (IntAct/BioGRID) [PMID 28514442, 33961781]; COL6A1 (IntAct/BioGRID) [PMID 28514442, 33961781]; CPD (IntAct/BioGRID) [PMID 28514442, 33961781]; CTBS (IntAct/BioGRID) [PMID 28514442, 33961781].
DEFA1 interacts with CTSF (IntAct/BioGRID) [PMID 28514442, 33961781]; CTSV (IntAct/BioGRID) [PMID 28514442]; DEFA3 (HPRD) [PMID 2006422]; DYNLL1 (IntAct/BioGRID) [PMID 20360068]; EDEM3 (IntAct/BioGRID) [PMID 28514442, 33961781]; EEF2 (IntAct/BioGRID) [PMID 28514442, 33961781]; EGFR (IntAct/BioGRID) [PMID 28514442]; ENPP1 (BioGRID) [PMID 33961781]; ERAP1 (IntAct/BioGRID) [PMID 28514442, 33961781]; ERO1A (BioGRID) [PMID 33961781]; FBLN1 (IntAct/BioGRID) [PMID 28514442, 33961781]; FBXO4 (IntAct/BioGRID) [PMID 28514442]; FSTL1 (IntAct/BioGRID) [PMID 28514442]; GALNS (IntAct/BioGRID) [PMID 28514442]; GRN (IntAct/BioGRID) [PMID 28514442, 33961781]; GSK3B (IntAct/BioGRID) [PMID 21900206]; HS6ST1 (IntAct/BioGRID) [PMID 28514442, 33961781]; IGFBP2 (IntAct/BioGRID) [PMID 28514442, 33961781]; IGSF3 (IntAct/BioGRID) [PMID 28514442, 33961781]; IRAK2 (IntAct) [PMID 32707033]; ITGA5 (BioGRID) [PMID 33961781]; ITGA7 (IntAct/BioGRID) [PMID 28514442, 33961781]; ITGAV (IntAct/BioGRID) [PMID 28514442, 33961781]; KLK10 (BioGRID) [PMID 33961781]; KPNA4 (IntAct) [PMID 22810585].
DEFA1 interacts with LAMA3 (IntAct/BioGRID) [PMID 28514442, 33961781]; LAMA5 (IntAct/BioGRID) [PMID 28514442, 33961781]; LAMB1 (IntAct/BioGRID) [PMID 28514442, 33961781]; LAMB2 (IntAct/BioGRID) [PMID 28514442, 33961781]; LDLR (IntAct/BioGRID) [PMID 28514442]; LGMN (IntAct/BioGRID) [PMID 28514442, 33961781]; LIFR (IntAct/BioGRID) [PMID 28514442, 33961781]; LOXL2 (IntAct/BioGRID) [PMID 28514442, 33961781]; LRFN3 (IntAct/BioGRID) [PMID 28514442]; LRIG1 (BioGRID) [PMID 33961781]; LRP12 (IntAct/BioGRID) [PMID 28514442, 33961781]; MAN2A2 (IntAct/BioGRID) [PMID 28514442]; MANBA (IntAct/BioGRID) [PMID 28514442, 33961781]; MCMBP (IntAct/BioGRID) [PMID 28514442, 33961781]; MICA (IntAct/BioGRID) [PMID 28514442]; MOXD1 (IntAct/BioGRID) [PMID 28514442]; MYC (BioGRID) [PMID 35013218]; NID2 (IntAct/BioGRID) [PMID 28514442, 33961781]; NOTCH3 (IntAct/BioGRID) [PMID 28514442, 33961781]; NPC2 (IntAct/BioGRID) [PMID 28514442, 33961781]; NPTX1 (IntAct/BioGRID) [PMID 28514442]; NRP2 (IntAct/BioGRID) [PMID 28514442]; NXPH4 (IntAct/BioGRID) [PMID 28514442, 33961781]; PFDN1 (IntAct/HPRD) [PMID 16169070]; PLAT (IntAct/BioGRID) [PMID 28514442, 33961781].
DEFA1 interacts with PLB1 (IntAct/BioGRID) [PMID 28514442]; PLXNA1 (IntAct/BioGRID) [PMID 28514442, 33961781]; PLXNA2 (IntAct/BioGRID) [PMID 28514442, 33961781]; PLXNB2 (IntAct/BioGRID) [PMID 28514442, 33961781]; PPP2R2B (BioGRID) [PMID 33961781]; PPP3CA (IntAct/BioGRID) [PMID 28514442, 33961781]; PPP3CB (IntAct/BioGRID) [PMID 28514442, 33961781]; PPP3CC (IntAct/BioGRID) [PMID 28514442, 33961781]; PPP3R1 (IntAct/BioGRID) [PMID 28514442, 33961781]; PRADC1 (IntAct/BioGRID) [PMID 28514442, 33961781]; PXDN (IntAct/BioGRID) [PMID 28514442, 33961781]; RBBP8 (BioGRID) [PMID 26387952]; ROCK2 (IntAct) [PMID 32707033]; SCARB1 (IntAct/BioGRID) [PMID 28514442, 33961781]; SERPINF2 (HPRD) [PMID 7873202]; SLCO1A2 (BioGRID) [PMID 28514442, 33961781]; SLIT2 (IntAct/BioGRID) [PMID 28514442, 33961781]; SMOC1 (IntAct/BioGRID) [PMID 28514442, 33961781]; SNW1 (BioGRID) [PMID 33961781]; SRPK1 (IntAct) [PMID 32707033]; ST3GAL4 (BioGRID) [PMID 33961781]; SULF2 (IntAct/BioGRID) [PMID 28514442, 33961781]; SUSD1 (IntAct/BioGRID) [PMID 28514442, 33961781]; TEX14 (IntAct) [PMID 32707033]; TGFB1 (IntAct/BioGRID) [PMID 28514442, 33961781].
DEFA1 interacts with TGFBR3 (IntAct/BioGRID) [PMID 28514442, 33961781]; TIMP3 (IntAct/BioGRID) [PMID 28514442]; TJP1 (IntAct/BioGRID) [PMID 28514442, 33961781]; TKFC (IntAct/BioGRID) [PMID 28514442, 33961781]; TMEM131 (IntAct/BioGRID) [PMID 28514442, 33961781]; TMEM132A (IntAct/BioGRID) [PMID 28514442, 33961781]; TMEM67 (IntAct/BioGRID) [PMID 28514442, 33961781]; TTC13 (BioGRID) [PMID 33961781]; TTC17 (IntAct/BioGRID) [PMID 28514442]; UBE3D (IntAct/BioGRID) [PMID 28514442, 33961781]; UBQLN2 (IntAct/BioGRID) [PMID 32296183]; WNT5A (IntAct/BioGRID) [PMID 28514442, 33961781]; ZNF16 (IntAct) [PMID 21874239].